Organism: Homo sapiens
Source: miEAA, miRTarBase mature

microRNAs (13):
- hsa-miR-155-5p
- hsa-miR-186-5p
- hsa-miR-195-3p
- hsa-miR-2053
- hsa-miR-21-5p
- hsa-miR-324-5p
- hsa-miR-335-5p
- hsa-miR-375-3p
- hsa-miR-382-5p
- hsa-miR-4668-5p
- hsa-miR-4699-5p
- hsa-miR-488-3p
- hsa-miR-548an

microRNA set: RAB6A
